Pathway: serine biosynthesis from 3-phosphoglycerate
Species: Saccharomyces cerevisiae
Database: YeastCyc, ConsensusPathDB

Genes (4):
- SER1 (O-phospho-L-serine:2-oxoglutarate transaminase)
- SER2 (phosphoserine phosphatase)
- SER3 (phosphoglycerate dehydrogenase SER3)
- SER33 (phosphoglycerate dehydrogenase SER33)
